pyruvate dehydrogenase complex (GO:0045254)
Rattus norvegicus, miEAA, GO Annotations indirect mature

microRNAs (1):
rno-miR-375-3p
